# tRNA (guanosine(34)-2'-O-ribose)-methyltransferase activity

Organism: Aspergillus nidulans FGSC A4
Source: Gene Ontology annotations
Aspect: molecular function
Evidence codes: IBA biological aspect of ancestor; IEA electronic annotation

Catalysis of the reaction: guanosine(34) in tRNA + S-adenosyl-L-methionine = 2'-O-methylguanosine(34) in tRNA + H+ + S-adenosyl-L-homocysteine.

Genes annotated directly (1):
- ANIA_01751 (tRNA methyltransferase TRM7): enables, IBA; IEA

Identifier: GO:0106340
Synonyms: tRNA (guanosine(34)-2'-O)-methyltransferase activity
Parent terms: is a tRNA (guanine) methyltransferase activity
